ZDHHC4
Homo sapiens, miEAA, NPInter precursor

microRNAs (4):
- hsa-mir-107
- hsa-mir-6838
- hsa-mir-181d
- hsa-mir-181c
